POU5F1-16518401
Mus musculus, Enrichr library ESCAPE

Study: PMID:16518401
Set type: gene sets from embryonic stem cell studies: binding targets, perturbation responses, interactions and screen hits
Resource: http://www.maayanlab.net/ESCAPE/

Up-regulated or higher (721):
1110002L01Rik, 1110006E14RIK, 1700019A02Rik, 1700097N02Rik, 1810014B01Rik, 2010204K13Rik, 2410087M07Rik, 2500002B13Rik, 2610318N02Rik, 2610319H10Rik, 2810025M15Rik, 2810408B13Rik, 2810408I11Rik, 4930431H11Rik, 4930526L06Rik, 4930566F21Rik, 5730471H19Rik, 5730507C01Rik, A2m, AA987161, Aard, Aarsd1, Aass, Abcb1a, Abcc4,
Abhd14a, Accsl, Acp6, Acsbg3, Acss1, Actn3, Actr3b, Adam23, Adgrl1, Adk, AI452195, AI467606, Aire, Ak1, Ak7, Akap19, Akr1b1, Aldh18a1, Aldh2, Aldh6a1, Alox5ap, Amhr2, Amn, Angptl4, Ankrd10,
Ankrd24, Ankrd37, Ano9, Aoah, Aplp1, Apobec1, Apobec3, Apoe, Arl4a, Arl4d, Armcx1, Armcx2, Armcx4, Arrdc3, Asrgl1, Asxl1, Atf7ip, Atf7ip2, Atp1a3, AU019176, BB182297, Bbs2, BC005512, BC018101, BC023969,
BC024479, BC032203, BC049349, BC063263, BC088983, Bckdha, Bckdhb, Bdh2, Bmerb1, Bnc2, Bzw2, Ca13, Calca, Camk1d, Camkv, Capn3, Capsl, Catsperz, Cbfa2t2, Cbx1, Ccdc85b, Ccnb1ip1, Ccnd1, Ccno, Ccnt2,
Cdca7, Cdca7l, Cdk2ap1, Cdyl2, Celf4, Cemip2, Cenpp, Cenpv, Cep55, Chac1, Chchd10, Chchd7, Chd9, Chek1, Chek2, Chn1, Chtf18, Clcn2, Clmb, Cnpy1, Cntnap2, Cobl, Coch, Commd1, Coprs,
Cpe, Cpsf4l, Crabp1, Cradd, Cripto, Crmp1, Csad, Csrp2, Ctbp2, Cth, Ctnnal1, Cubn, Cyct, Cyp11b1, D10627, D17H6S56E-5, D1Pas1, Dab1, Dab2, Dctpp1, Ddx27, Dennd11, Deptor, Dhfr, Dhodh,
Dhtkd1, Dhx16, Dipk2a, Dkc1, Dmd, Dmtn, Dnajc19, Dnajc21, Dnajc6, Dnmt3a, Dnmt3l, Dpp4, Dppa3, Dppa4, Dppa5a, Dpy30, Dpys, Dusp6, Dut, DUXBL, E330020D12Rik, Eddm13, Egr1, Eif1ax, Eif1b,
Elavl2, Ell2, Elovl2, Elovl4, Elovl6, Elp3, Enah, Enoph1, Enox1, Enpp3, Epdr1, Epha2, Epha4, Ephx2, Eprn, Eprs1, Eps8, Eras, Esrrb, Etaa1, Etv1, Etv4, Etv5, Evc, Exosc5,
F630007L15Rik, Fam111a, Fam169a, Fam25a, Fancl, Fblim1, Fbxo15, Fbxo5, Fgf15, Fgf17, Fgf4, Fhod3, Fkbp11, Fkbp4, Foxd3, Foxh1, Foxp1, Frrs1, Fthl17-ps1, Fthl17b, Fthl17c, Fthl17d, Fthl17e, Fut9, Fxyd1,
Fzd5, G2e3, Gadd45a, Gap43, Gas6, Gask1b, Gbx2, Gcat, Gdf3, Ggct, Gid4, Gins1, Gjd3, Gk, Gli2, Glod5, Glul, Gm11627, Gm12191, Gm14295, Gm14325, Gm14326, Gm14434, Gm15529, Gm5256,
Gm5481, Gm5529, Gm5560, Gm6109, Gm6563, Gm6570, Gm6710, Gm6722, Gm7429, Gng3, Gnpnat1, Gnptab, Gpa33, Gpd2, Gprasp2, Gpt2, Gsta4, Gstt2, Gtsf1, Gtsf1l, H2az1, Haus4, Hck, Hddc2, Helb,
Hells, Hhex, Higd1c, Hirip3, Hltf, Hmces, Hmga1b, Hook1, Hormad1, Hsd17b11, Hsd17b14, Hsf2bp, Hunk, Hus1, Icam1, Ide, Idi1, Ier2, Ifitm1, Ifitm2, Ifitm3, Igdcc4, Il17rd, Ilf2, Ina,
Inhbb, Inpp5d, Iqcg, Irak3, Isyna1, Itgae, Jag1, Jam2, Kat2b, Kat6b, Kbtbd11, Kdm3a, Kdm4c, Klb, Klf10, Klf15, Klf2, Klf4, Klf5, Klf9, Klhl7, Klhl8, L1td1, Lama1, Laptm4b,
Laptm5, Ldlrad3, Lefty1, Lefty2, Lgr4, Lifr, Lig1, Lin28a, Lin52, Liph, LOC100040390, LOC100044094, LOC100044139, LOC100044255, LOC100044314, LOC100044333, LOC100044341, LOC100044725, LOC100045567, LOC100045677, LOC100045707, LOC100045958, LOC100045988, LOC100046035, LOC100046401,
LOC100046433, LOC100046434, LOC100046802, LOC100046843, LOC100047340, LOC100047490, LOC100047943, LOC100048073, LOC100048307, LOC100048362, LOC100048488, LOC632664, LOC672215, LOC675573, LOC677369, Lpar4, Lrif1, Lrig3, Lrp11, Lrrc2, Lrrc34, Ltbp4, Ly6e, Ly6g6e, Fez1,
Macrod2, Manba, Map7d2, Mbtd1, Mcf2, Mcl1, Mcm3, Mcm6, Meg3, Mettl5, Mgst1, Mical1, Mid1ip1, Mirg, Mix23, Mkrn1, Mmp11, Mmp2, Mmrn2, Morc1, Mreg, Mrpl34, Mrpl42, Mrps24, Msantd3,
Msh3, Msh6, Msrb3, Mtf2, Mthfd2, Mtln, Mtss1, Mxi1, Myb, Mycl, Mycn, Mylpf, Mymx, Myo10, Myrf, N4bp3, Nacc1, Nampt, Nanog, NANOGPD, Nasp, Ncoa7, Ndrg2, Ndufb11b, Nefh,
Neurod1, Nid2, Nipsnap1, Nme4, Nnt, Nodal, Nolc1, Nop10, Nphs1, Npl, Nr0b1, Nr1d2, Nr5a2, Nt5dc2, Ntn1, Nudt19, Nufip2, Nupr1, Ooep, Opa3, Osgep, OTTMUSG00000016609, Otx2, Oxct1, Pabpc4,
Panct2, Pank1, Parp1, Patl2, Pax6, Pck2, Pclaf, Pcolce, Pcolce2, Pcyt1b, Pdcl2, Pde7a, Pdgfc, Pdk1, Pdzd4, Pecam1, Pecr, Pepf, Pfkp, Pgap1, Pgap6, Phc1, Phf11d, Phf6, Pif1,
Pipox, Pir, Pitpnc1, Pla1a, Pla2g10, Pla2g1b, Platr10, Plcb4, Plekha4, Pnma2, Pnma5, Pnp, Pnp2, Pola1, Pold2, Polr3k, Porcn, Pou3f1, Pou4f2, Pou5f1, Pou6f1, Ppig, Ppp1r1a, Prdm1, Prdm5,
Prelid2, Prex1, Prmt5, Prmt8, Prps1, Prps2, Prune2, Psat1, Psma8, Psmg1, Psph, Ptges3l, Ptgis, Ptprg, Ptprk, Pura, Pycard, Pycr1, Pycr2, Qdpr, Qser1, Rab27a, Rab34, Rad51c, Rangrf,
Rarg, Rasgrp2, Rbmxl2, Rbpms2, Rcc2, Rcor2, Rdm1, Rec114, Rex2, Rfx2, Rian, Rigi, Rimklb, Rnaseh2a, Rnf125, Rnf138, Snurf, Rnmt, Robo1, Rpap1, Rpl30, Rpl30-ps8, Rpl39l, Rpp25, Rps6ka5,
Sacs, Sap30, Sarnp, Tdh, Sema4a, Septin1, Septin3, Serbp1, Set, Sfrp2, Sgpp1, Shmt1, Shmt2, Sinhcaf, Skil, Slc11a1, Slc16a3, Slc19a1, Slc25a33, Slc25a36, Slc35f2, Slc39a14, Slc47a1, Slc6a15, Slc7a3,
Slc7a7, Slco4c1, Slfnlnc, Smarca1, Sms, Sms-ps, Smtnl1, Snhg14, Snhg3, Sntb2, Socs2, Socs3, Sod1, Sox17, Sox2, Spink1, Spink10, Spred1, Spry2, Spry4, Spta1, Srgn, Ssbp4, Stat4, Stc2,
Stk26, Stmn1, Stmn1-rs2, Stmn2, Styxl2, Sulf1, Supt16, Syce2, Syt9, Taf1d, Tcea3, Tcf15, Tcf7l2, Tcl1, Tdrd12, Tek, Tenm4, Terf1, Tet1, Tet2, Tex14, Tfdp2, Tfec, Thbs3, Thop1,
Thyn1, Tiparp, Tle1, Tle4, Tm7sf3, Tmem256, Tmem40, Tmem45a, Tmt1a, Tmt1a2, Tnfsf13, Tnfsfm13, Tomm7, Trh, Trim2, Trim63, Triml1, Trp53, Trps1, Tspan7, Ttc32, Ttc39b, Ttn, Ttpa, Tuba4a,
Twf2, Txlng, Tyro3, Uba1y, Ube2t, Ubr7, Uck2, Ung, Upp1, Uqcc6, Urah, Usp11, Usp28, Utf1, Utp14a, Vegfb, Vegfc, Wasf1, X99384, Xkr5, Xlr3a, Xlr3b, Xlr3c, Xrcc5, Zbtb8a,
Zc3h7b, Zcchc10, Zcchc3, Zfp105, Zfp219, Zfp266, Zfp292, Zfp296, Zfp322a, Zfp365, Zfp42, Zfp423, Zfp428, Zfp532, Zfp534, Zfp57, Zfp59, Zfp600, Zfp62, Zfp647, Zfp65, Zfp72, Zfp729a, Zfp763, Zfp799,
Zfp819, Zfp850, Zfp932, Zfp97, Zfp975, Zfp979, Zfp980, Zfp982, Zfp985, Zfp986, Zfp987, Zfp988, Zfp991, Zfp992, Zic3, Zic5, Znf41-ps, Znrd2, Zp3, Zranb1, Zscan10

Down-regulated or lower (955):
Nfkbiz Cers2 Tuft1 Dgcr8 Ppp1r13b Tex19.1 Shtn1 Vamp8 Alad Cxcl16 Mbnl3 Fbxl12 Anxa4 Tbrg1 Nudt4 Mroh1 Tmem181c-ps Sri Phf13 Mta3 Pxmp2 Bex3 Hsdl1 Sowahc Abca3
Tceal9 Purb Zfp319 Casd1 Mkln1 Csf2ra Rbms2 Cbx4 Stx2 Zfand3 Rps27a Myof AF067063 Glipr2 Cd68 Tlcd3a Dsg2 Cebpb Rnf14 Auts2 Tcf3 Tor4a Tesk1 Pogk Tubb6
Hic2 Irf6 Bmp8b Irx2 Fam216a P2rx4 Zxda Ctnnd1 Mprip Fos Hectd1 Ethe1 Flna Itgb1 Bcor Mtmr4 Rab5c Pdlim2 Tfap2c Med12l Gata3 Marveld3 S100a6 Prkcd Capg
Trip11 Gramd1a Akt1 Senp5 Tsc22d1 Flii Lsp1 Slc25a53 Peg10 LOC100046056 AW555464 Sirt7 Pxdc1 Arpc1b Iffo2 Rhog Rexo2 Usp3 LOC100047558 Casp6 Phldb1 AI314180 Fam43a Tmcc3 Rpl13
Ascl2 Rgcc Hacd1 Acot2 Cited1 Tpm3 Irx3 Ckb Vav3 Stx11 LOC100046262 Pik3r3 Fuca2 Anxa5 Tacc1 Phlpp2 LOC280487 Pakap Nav2 Gramd4 Krt8 Sidt2 Pth1r Atp11a 1700052K11Rik
Qki Basp1 Ctsb Pde10a Sh3pxd2a Tox4 Mgat4b Actc1 Cdc42se1 Lyn Tmem109 Shisa5 LOC100046255 Rbp1 Adam8 Syap1 Stra8 Btg2 LOC676654 Tmbim1 Gsn Rhob Cmtm3 Sos2 Enpp5
Mrtfb Lypla2 Dkkl1 Noct Ubb-ps Fhl1 Bend4 Triobp Rab20 Or1x2 Lamp2 Krt7 Bik Rela Gabarapl1 Rnf19a Nptn Chpt1 Cln3 Prss23 Rnf144b Fez2 Cdc42ep2 AU015836 Mfn2
Mafk Parm1 Kazn Rbm47 Ldaf1 Rnf141 Elmo3 Ptpn11 Slc6a8 Setd7 Fosl2 Airn Vwa5a Plxna2 Dusp16 Myl12a Rreb1 Fhdc1 Rhou Gkap1 Tdrp Tnfaip1 Sema4c Nudt18 Arf2
Rnf128 Golga1 Phyhd1 Dusp9 Bahd1 8030474K03Rik Ptbp3 Cldn7 Etv3 Mvp Slc35f5 Bcl2l1 Fgfr2 Gramd1c Pdgfa Hand1 Shoc2 Prkar1b Zmiz1 Clic1 Flvcr2 Myadm Dkk1 Niban1 Serpinb9b
AA414768 Cdx2 Ets2 Calm3 Tmcc1 Fgfbp1 Atrnl1 Fam90a1b Mmgt2 Sh3bp4 Anxa1 Tpm4 D7Zem2 Ralb Cdc42ep1 Htatip2 Sipa1l2 Kctd10 LOC100046072 Tapbp Mir22hg Baiap2l1 Pacs1 Fam177a2 LOC100047260
Cda Cd164 Tmem127 Dcaf10 Plec Ankrd50 Pithd1 Tanc2 Zfp513 Afap1l2 Rc3h2 Or1j21 Sack1g Morc4 Hk1 Tcirg1 Hebp2 Serpinb9g Nid1 Bin1 Ube2q2 Sowahb Slc40a1 Tmem129 Rhoc
Lrrc8b Phldb2 Ppp1r18 Dtx2 Parva Fabp3 Slc25a20 Dusp3 Mpzl1 Amot Cstb Synj1 Tmem185b Itpripl2 Snai1 Tmem123 Rap2c Efhd2 Atg16l2 Bhmt Maged2 C1qtnf12 Rnf11 Fndc3b Litaf
Rassf3 Reep3 Mfsd11 Cebpa Ssbp3 Podxl Dlg3 Cdkn1c Phykpl Tjp1 Eif4g3 Pea15a Fads3 LOC100045612 Kctd1 Septin9 Hspa1b Esrp2 Lrp10 Sltm Rapgef2 Plk2 Ripk4 Prmt2 Pdlim7
Yaf2 Ccdc120 Tmem128 Flnc Snx33 Cyth3 Bbx Cptp Chst11 Ntf5 Mlkl Ghr LOC100046560 Sbsn Kif21a Gale Fut8 Myo18a LOC100044059 Tug1 Pik3cb Usp27x Hipk2 Smad2 B4galt3
Hivep1 Arl4c Smpd1 Pmm2 Map4k4 Setd1b Tbc1d8 Mtcl2 Jund Gng10 Lats2 Gucd1 Rflnb Lad1 Abhd3 Tpm2 Fam13b Trio Col5a2 9530068E07Rik Gjb3 Myd88 Arhgef16 Lpgat1 Cryab
Vgf Hebp1 LOC100047666 Mospd1 Vps37a Tagln2 H2-D1 Rhox9 Mlxip Erbb3 Egfr Rbms1 Gm13597 Mrtfa Itprip Tln1 Clcn5 Cln6 Rai1 Gjb5 Pmepa1 Rassf8 Atp6v0a2 Prickle1 LOC100046883
Lpp Tcpm1 Serpinb9c Usp25 Ankrd44 Ptpn14 Irs2 Gsk3b LOC674161 Sqstm1 Gys1 Zswim8 Ripor1 Limk2 Plpp2 Gpr146 Large2 Specc1 Pxdn Rap1gap2 Capn2 Gstk1 LOC100047651 Tgm2 Sfmbt2
LOC100044842 Etfdh Rab15 Tbx20 Sin3b Fgfr1 Il10rb Ift43 Pcyox1 Hoxa1 Cyb5d1 Arpin Zc3hav1l Ptgr3 LOC632433 Chkb Cpm Ncoa2 Optn Gpx8 Adgrl2 Msl3 Sptan1 Lonrf3 Pdzrn3
Vps53 Efnb1 Acvr1 Rab33b Tnrc6a Eppk1 Pygl Pard3 Nhsl3 Fbxo21 Cttn Gm2a Vcl Bmpr2 Irx4 Acta1 D5Wsu152e Parp4 Hspb8 Clic4 Capn1 Lrrc8a Gskip Vgll1 Spag9
Crip2 Ncoa6 Zbtb10 Serpinh1 Ldoc1 Mb21d2 Kirrel1 Zc3h7a Batf3 Creb3l4 Arfgap2 Fam76a Tdrkh Serpinb9f Plpp5 Carmil1 Pigm Pramel13 Strn Itga6 Tor1aip1 Tnrc18 Ass1 Exoc3l4 Llgl2
D5Ertd579e Myo5b Cldn6 Crlf2 Coro2a Atn1 Prtg Cnn2 Septin8 Rnpep Sct Cmtm8 Tmem181a Csnk1g1 Plekhg2 Ctnna1 Mtch1 Cd9 LOC100048247 Cd99 Zc3hav1 Reep5 Ninj1 Slc25a31 Wwtr1
Dusp22 Dcaf5 Clcn4 Marchf8 Tmem164 Rasd1 Tmprss2 Ist1 Arl2bp Vasn Marveld2 Efs Cfl2 Anxa3 Hspa1a LOC677213 Irf2bp2 Cited2 Vgll3 Scarb1 Slc30a4 Rell1 Arid3a Uhmk1 Unc5b
Gm614 Snx9 Plet1 Vnn1 Crim1 Erbin Lgals3 Plac1 Frs2 Scd1 Usp2 Zbtb22 Hp1bp3 Pigc Lsr Arfgef1 Prag1 Mbnl2 Suox Kank1 Tes Cobll1 Pxn Ube2h Anxa7
Serpinb9d Amotl2 Gm7850 9930012K11Rik Cpeb4 Rmdn1 Fzd6 Itgav Serpinb9h Wnt7b Slk Meak7 Lhfpl1 Gng12 Ptgr1 Coxfa4l3 Zbtb44 Prr13 Slc4a2 Procr Pdgfb Fhod1 Spint1 Slc25a24 Reps1
Bag2 Gadd45g Map3k4 Atf3 Man2a1 Ube2j1 Hmga2 Lxn Klf6 Csf1 Arap3 Msn Pfkfb1 Myl4 Slc12a7 Rnf103 Rbbp6 Lgals8 Cdc42bpb Dspp Krt19 LOC676546 Magec2 Sdc4 Card10
Lhfpl2 Myl9 Nagk Perp Wdr91 Kdm6b Wfdc2 Tinagl1 Cdkn1a Gnb2 Selenon Tmub2 Tada1 Cdcp1 Gpcpd1 9630025H16Rik Plekhh1 Cidea Csrp1 Scube3 Myo1d Chst1 Rnf217 Lpl Cd82
Slc35b3 Hip1 Kitl Sack1h Mylip Tspan9 Prmt2ip Tfpi Slc22a5 Dynlt3 Errfi1 Cdc50b Hipk3 Rab12 Msx2 Bclaf3 Esd Itgb5 Spin4 Fads2 Myh10 Wbp1l Tmem33 Bag3 Srxn1
Stx4a H2-K2 Rras Wnt4 Ctdspl Rb1cc1 Nuak1 Ca4 AI848100 Zcchc14 Cnppd1 Trpv2 Snx14 Eps8l2 LOC100045866 Arhgap10 Arhgap21 Tead4 Kctd15 Ttc12 Foxj3 Gas2l1 Mfsd12 Myo1c Dsc2 Smg1
Col4a1 Ugdh Prr5l Eeig1 Dysf Bcar1 Rhbdf1 Limd1 Rdh10 Magea9 Farp1 Usp47 Tirap Klhl28 Acta2 Mbd2 Gm6685 Zfpm1 Lcor Dnajb2 Rhox13 Gxylt1 Cdk2ap2 Igf2os Tmem9b
2310030G06Rik Wscd2 Ccn1 Actn1 Tcf12 Pacsin2 Mapkapk2 Lgals1 S100a11 Fem1b Pard6b Mmd BC046404 Gpc1 Irs3 Tmbim4 Ston1 Ccny Dpf3 Tacstd2 Serpine2 Plin2 Lgals6 Cog6 Snx7
St14 LOC640441 LOC634417 Tmem37 Dag1 Lasp1 Gak Dusp8 Adcy7 Erc2 Slco2a1 Gata2 Dmkn LOC100048338 Cald1 Man1a Lman2l Slc22a23 Phlda2 Commd7 Zfp90 Micu2 Gjb2 Cul7 Tnnc1
Bmp2k Fthl17a Rnf38 Jak1 Lmbrd1 Gprc5a Adgrf5 Gm5279 Eml2 Ly6a Prkch Mast2 Apbb2 Kdf1 Lzts2 BC013529 Mef2a Ralgds Pparg Tagln H1f2 Apobr Plbd1 Foxj2 LOC100045163
Tgfbr3 Sptbn1 Trim68 Hmgn5 App Slc15a2 Dennd5a Serpinb9e Phc2 Jak2 Id2 Amfr Hs6st1 Afap1l1 Nrk Col4a2 Myc Eps15 Hpse Cd151 Csrnp1 Prss8 Csnk1d Ankfy1 Cldn3
LOC100048431 Ppp2r2c Usp24 LOC100047869 St3gal5 Pdlim1 Rnu7 Thbs1 Sel1l3 Shb Dap LOC100048105 Wls Serpinb9 Reep1 Taf7l Tgfb1i1 B4galt5 Crybg3 AI661453 Lrrc41 Gbp2b Ilk Serpine1 Tdrd7
Hivep3 Ehd2 Sh3glb1 Spats2l Osbpl3 Dbndd2 Phlda1 Ndn Nnat Dynll2 Zxdb Micall1 Cyba Git2 LOC100048050 Tab3 Tmem120a Hmox1 Otud7b Tnfrsf12a Nxf7 Lrrc8d Septin4 Gadd45b Mideas
Fhl2 Hgsnat Tax1bp3 Kcnb1 Tnnt3 Stard10 Esx1 Prr5 Plaur Igdcc3 Spryd3 Afap1 Ciz1 Rin3 Eloc Rhox6 Dennd2b Cyp1b1 4930422N03Rik Slc38a4 Mex3b 2610034E01Rik Krt18 1600025M17Rik Kif26a
Kmt5b Scand1 LOC100047332 Map7d1 2200002D01Rik Arhgef5 Frmd6 Prg2 Phlda3 Cldn4 Wdr1 Bmp1 Nsmf Pcgf5 Tex12 Sgce Daam1 Fstl3 Dip2a Jun Ndrg1 Dusp14 Dapk3 Inpp5a Psen1
LOC100044874 Snx1 Kalrn Crxos Aggf1 Zwint Arpc5 5830407P18Rik Abhd5 Pip5k1a Sgip1 Fbxl19 Filip1l Mtnr1b Med13 Ugp2 LOC100045716 Pkp2 Lgals9 Vrk2 Mpp1 Pex2 Mob3a Fam177a Zfp386
Ackr3 Pbxip1 LOC100048460 Slc30a2
